Disease: neurodegeneration with brain iron accumulation 2A
Species: Xenopus laevis
Database: Alliance of Genome Resources disease annotations
Description: A neurodegeneration with brain iron accumulation that has material basis in autosomal recessive inheritance of mutation in the PLA2G6 gene on chromosome 22q13.1 and is characterized by onset in the first 2 years of life.
Identifier: DOID:0110735
Synonyms: INAD; INAD1; infantile neuroaxonal dystrophy; Infantile neuroaxonal dystrophy 1; NBIA2A; neurodegeneration, PLA2G6-associated
Parent terms: is a autosomal recessive disease; is a neurodegeneration with brain iron accumulation
Evidence codes: IEA electronic annotation

Associated genes (2):
- pla2g6.L (phospholipase A2 group VI L homeolog): implicated via orthology, IEA based on PLA2G6 (Hsa)
- pla2g6.S (phospholipase A2 group VI S homeolog): implicated via orthology, IEA based on PLA2G6 (Hsa)
